5-formyltetrahydrofolate cyclo-ligase activity (GO:0030272)
Homo sapiens, miEAA, GO Annotations indirect mature

microRNAs (2):
hsa-miR-26b-5p hsa-miR-1-3p
